# CDC5L (cell division cycle 5 like)

Organism: Homo sapiens
Source: ChEA3 tissue library, lymphatic
Content: genes co-expressed with the factor in samples of this tissue

Co-expressed genes (300):
HES7, CSKMT, SCAND3, TRO, TMEM107, NPM1P14, RANBP1, RABGGTB, DKC1, RP11-701H24.9, C19orf48P, SIAE, NDUFS7, FSD2, CTC1, RPL23A, TMC5, TAF1D, FBXW2, RBMX, NOP56, CCAR1, UST, GNL3, COX7C,
PHB2, RACK1, SETP5, RNF24, EEF1A1P5, ZMYM2, RPL21, NOP58, AAK1, PRMT3, MIGA1, TMEM170B, SCUBE2, EIF4A2, PGLYRP1, HPS6, UBAP2L, NIF3L1, EXD1, UBAP2, EFL1P1, TEX101, RP11-514O12.4, EMC3-AS1, ABC13-47656900H15.1,
GNRHR2, MS4A6A, CDS2, ATP5MK, SNHG32, RP11-212P7.1, UBE2W, ZNF106, TLR8, TXNDC16, BLTP3A, ST8SIA4, HIGD1A, MTO1, TXNL4A, FTH1P3, IL6STP1, NR2C2, C2orf42, IL10RB, CTD-2554C21.1, NAMPTP1, KCTD19, TRIM25, C1orf52,
RP1-232L22__B.1, YIPF6, FASTKD4, SPPL2B, DCP2, RP11-47G11.2, WBP1, C12orf57, EXTL3, SERPINA7P1, RP11-768G3.1, RP11-616M22.10, PIGPP2, UBL5P1, RP11-24P24.1, CTA-21C21.1, CTC-281M20.3, RP5-964H19.4, CRYGGP, AC007557.5, AC062016.3, AC097463.2, RP11-401E14.3, RP11-796L2.1, MRPS17P3,
RPS27P5, RPL23AP76, CYCSP27, RP11-16O13.1, RP11-573M3.4, UBA52P9, RP11-639F1.1, RP1-90J20.10, RP11-26F2.2, B3GNT2P1, AC113618.2, PRDX3P3, SPTLC1P3, RP11-441G8.1, CTB-60E11.12, LL0XNC01-177E8.2, RP3-437C15.2, RP3-461P17.6, AC004866.3, NAP1L4P2, RP11-218D6.3, SURF6P1, BUD31P1, AC006335.10, DNAJC19P3,
OR2G1P, RP11-726G23.8, TRIM60P8Y, ZNF970P, RP11-272M24.2, AC133104.2, CDY14P, CDY23P, RP11-163I18.2, RP11-776A13.4, RP11-811J10.1, RP11-814M22.2, SYF2P1, USP9YP29, MTHFD2P2, RP11-32D4.1, AC073465.2, DLGAP5P1, RP11-716D19.1, PHB1P17, EIF4A1P12, CDY12P, CDY13P, CTD-2533K21.1, GS1-345D13.1,
OR2B4P, OR4X7P, PLA2G12AP2, RBMY2UP, RP11-137D19.1, RP11-339A11.3, RP11-567B20.1, RP11-810F22.1, RP11-813B8.2, SNX3P1Y, AC073987.2, RP11-13L2.1, RP11-359P18.6, RP4-724P12.2, TRAPPC2P7, CTD-2526A2.6, AC007115.3, AP000351.4, AP000403.3, CTD-2335L22.6, CTD-3093M3.1, CYCSP8, OR12D2, RAB9AP2, RBMY1KP,
RP11-109F19.1, RP11-164N20.2, RP11-168J5.2, RP11-309H21.4, RP11-373F14.1, RP11-413N13.1, RP11-443C10.3, RP11-450H5.3, RP11-543F8.3, RP11-726G23.3, RP4-663N10.3, USP9YP31, AC007967.4, AC010468.3, AC127391.3, RP11-12K11.1, RP11-143N13.4, RP11-27G13.4, RP11-453N3.1, RP11-626K17.2, FAM90A21P, RP11-2P2.1, RP11-50O21.1, RP11-536C10.22, NTF6G,
OR5AL2P, RP1-57E3.1, RP6-14C6.3, MRPS16P3, AC007274.2, AC015818.6, AZU1P1, CRIP1P1, CYCSP44, FCF1P9, FGFR3P1, HNRNPDLP1, MTND3P19, MTND4LP26, MTND4LP3, NDUFA5P7, PRELID3BP2, RAB11AP2, RP1-197O17.3, RP1-37N7.7, RP1-50A13.1, RP11-105L10.1, RP11-1113C11.2, RP11-1236K1.11, RP11-129I12.3,
RP11-17E15.1, RP11-432M8.21, RP11-439I14.3, RP11-52B19.8, RP11-593F5.1, RP11-81B23.1, RP13-324D24.1, RPL35AP12, ELOCP23, ELOCP4, TRIM60P5Y, TSPY21P, TSPY22P, TXNP2, WI2-2221J1.1, CTA-415G2.2, RP11-197O8.1, RP11-407A16.8, RP11-408E5.8, RP5-824H1.1, RP5-891H21.1, AF254982.2, PRRC2CP1, H2ACP1, PNPLA4P1,
RP11-356K22.1, CRIPTOP1, RP11-536P16.8, IGKV3-34, KRTAP2-4, OR8L1P, RP11-397D21.1, ABC8-43014700C16.1, AC004386.3, AC005042.1, AC005176.3, AC006366.3, AC006390.4, AC006499.9, AC006989.2, AC007322.5, AC007967.2, AC008622.1, AC008641.1, AC009121.1, AC009161.1, AC010086.5, AC010141.6, AC010518.2, AC011380.1,
AC012363.1, AC016734.1, AC018902.1, AC022210.1, AC026185.1, AC026449.1, AC055866.1, AC063956.1, AC063956.2, AC069499.1, AC073130.2, AC074033.1, AC087651.1, AC091304.1, AC098784.1, AC104581.1, AC105009.1, AC107399.1, AC126407.1, AC137527.2, AF228730.5, AJ239318.1, AL049872.1, AL050303.12, AL135842.1
